GO term: glutamate-cysteine ligase complex
Species: Canis lupus familiaris
Database: Gene Ontology annotations
Description: An enzyme complex that catalyzes the ligation of L-glutamate to L-cysteine, forming gamma-L-glutamyl-L-cysteine.
Identifier: GO:0017109
Synonyms: gamma-glutamylcysteine synthetase complex
Parent terms: is a catalytic complex; part of cytoplasm
Aspect: cellular component
Evidence codes: IBA biological aspect of ancestor; IEA electronic annotation

Genes annotated directly (2):
- GCLC (glutamate-cysteine ligase catalytic subunit): part of, IBA; IEA
- GCLM (glutamate-cysteine ligase modifier subunit): part of, IEA
